Disease: leukopenia
Species: Rattus norvegicus
Database: Rat Genome Database disease ontology annotations
Description: A leukocyte disorder that is characterized by a decrease in the number of white blood cells (leukocytes) found in the blood, which places individuals at increased risk of infection.
Identifier: DOID:615
Synonyms: leucopenia; leukocytopenia; leukocytopenias; leukopenias
Parent terms: is a leukocyte disease
Child terms with annotated genes: reticular dysgenesis (1); agranulocytosis (93); lymphopenia (41); Drug-Induced Leukopenia (26)
Evidence codes: ISO sequence orthology; ISS sequence or structural similarity

Genes annotated directly (14):
- Gstm1 (glutathione S-transferase mu 1): susceptibility, ISO PMID:19555437
- Il3 (interleukin 3): ISO from CTD PMID:8202718
- Cxcr4 (C-X-C motif chemokine receptor 4): treatment, ISO PMID:21890643
- Csf3 (colony stimulating factor 3): ISO from CTD PMID:16076697
- Gstt1 (glutathione S-transferase theta 1): susceptibility, ISO PMID:19555437
- Il2 (interleukin 2): ISO from CTD PMID:7678812
- Nat2 (N-acetyltransferase 2): ISO from CTD PMID:12795783
- Tpmt (thiopurine S-methyltransferase): ISO PMID:16044099; ISO from CTD PMID:18662289; ISO PMID:20308917; 1 more
- Plat (plasminogen activator, tissue type): ISO PMID:7646991
- Sash3 (SAM and SH3 domain containing 3): ISO from ClinVar PMID:25741868
- Nudt15 (nudix hydrolase 15): ISS from MouseDO
- Aspg (asparaginase): ISO from CTD PMID:2187653
- Thoc5 (THO complex subunit 5): ISO PMID:20051105
- Mthfr (methylenetetrahydrofolate reductase): ISO from CTD PMID:19648163

Shown not to apply (1):
- Tpmt : no association, ISO PMID:20308917

Further genes annotated to more specific terms (119):
Aars2 Abcb1a Abcc2 Ace Ada Ak2 Ap3b1 Arv1 Atg5 Atg7 C5 C5ar1 Cbl Ccl2 Ccl28 Cd28 Cic Clpb Cpt2 Crp Csf1r Csf1r<tm(EGFP)Tset> Csf2 Csf3r Cxcr2
Cyp2c79 Cyp3a9 Dbr1 Diaph1 Dkc1 Dock8 Dpyd Ednrb Ednrb<sl> Elane Ercc1 Ercc2 Ercc6 F10 Fcgr2a Fcgr2b Fcgr3a Fcho1 Foxn1 Foxp3 G6pc3 Gata1 Gata6 Gfi1 Gimap5
Gstp1 Hax1 Hivep2 Hoxd13 Hyou1 Il1a Il1b Il1rn Il2ra Il7 Itgam Itpa Jagn1 Lbr Magt1 Mapk8ip3 Mbl2 Mdm2 Mki67 Mysm1 Nfkb1 Nqo2 Nup98 Phip Pik3ca
Pip4k2b Pold1 Ptafr Rag1 Rbsn Rhog Rnf128 Rps14 RT1-Bb Sec61a1 Slc34a1 Slc35a2 Slco1b2 Smarcd2 Sod2 Srp54a Srp68 Srpra Stat2 Stat3 Stat5b Tcirg1 Tek Tert Themis
Themis<m1Adej> Tnf Tnfrsf10b Tonsl Tp53 Tpp2 Ugt1a1 Unc119 Usb1 Vav1 Vma22 Vps13b Vps45 Was Washc4 Wdr1 Wipf1 Wrn Xrcc4
